Mowat-Wilson syndrome
Rattus norvegicus, Alliance of Genome Resources disease annotations

A syndrome characterized by distinctive facial features, intellectual disability, delayed development, Hirschsprung disease and has material basis in de novo heterozygous mutation in the ZEB2 gene on chromosome 2q22.

Identifier: DOID:0060485
Synonyms: Hirschsprung disease mental retardation syndrome; microcephaly, mental retardation, and distinct facial featrues, with or without Hirschprung disease; microcephaly, mental retardation, and distinct facial features, with or without Hirschsprung disease; MOWS; ZEB2-RELATED CONDITION
Parent terms: is a autosomal dominant disease; is a Hirschsprung's disease; is a intellectual disability; is a microcephaly; is a syndrome; is a Facies
Evidence codes: IEA electronic annotation

Associated genes (1):
- Zeb2 (zinc finger E-box binding homeobox 2): implicated via orthology, IEA based on ZEB2 (Hsa), Zeb2 (Mmu)
